# regulation of superoxide metabolic process

Organism: Arabidopsis thaliana
Source: Gene Ontology annotations
Aspect: biological process
Evidence codes: IMP mutant phenotype

Any process that modulates the rate, frequency, or extent of superoxide metabolism, the chemical reactions and pathways involving superoxide, the superoxide anion O2- (superoxide free radical), or any compound containing this species.

Genes annotated directly (1):
- CS26 (cysteine synthase 26): acts upstream of or within, IMP PMID:20179139

Further genes annotated to more specific terms (2):
- ABA4 (abscisic acid (aba)-deficient 4)
- LOL1 (lsd one like 1)

Identifier: GO:0090322
Synonyms: regulation of superoxide metabolism
Parent terms: is a regulation of reactive oxygen species metabolic process
Regulates: regulates superoxide metabolic process
Child terms with annotated genes: regulation of superoxide anion generation (1); regulation of removal of superoxide radicals (1)
